Organism: Homo sapiens
Source: miEAA, miRTarBase mature

microRNAs (11):
hsa-miR-320e, hsa-miR-4668-5p, hsa-miR-4646-5p, hsa-miR-5093, hsa-let-7a-5p, hsa-let-7d-5p, hsa-miR-204-3p, hsa-miR-3153, hsa-miR-6733-5p, hsa-miR-326, hsa-miR-6739-5p

microRNA set: ZNF746
